Gene set: CTBP2 (part 3 of 3)
Species: Homo sapiens
Database: Harmonizome dataset ENCODE Transcription Factor Targets
Description: C-terminal binding protein 2. This gene produces alternative transcripts encoding two distinct proteins. One protein is a transcriptional repressor, while the other isoform is a major component of specialized synapses known as synaptic ribbons. Both proteins contain a NAD+ binding domain similar to NAD+-dependent 2-hydroxyacid dehydrogenases. A portion of the 3' untranslated region was used to map this gene to chromosome 21q21.3; however, it was noted that similar loci elsewhere in the genome are likely. Blast analysis shows that this gene is present on chromosome 10. Several transcript variants encoding two different isoforms have been found for this gene. [provided by RefSeq, Feb 2014] (NCBI Entrez Gene Database, 1488)
Link: http://www.ncbi.nlm.nih.gov/gene/1488
Set type: transcription factor
Association: target gene-transcription factor associations by binding of transcription factor near transcription start site of gene
Measurement: transcription factor DNA-binding by ChIP-seq

Genes, continued:
PRKCA, PRKCB, PRKCE, PRKCG, PRKCH, PRKCI, PRKCQ, PRKD1, PRKDC, PRKN, PRKRA, PRLHR, PRLR, PRMT2IP, PRMT3, PRMT8, PROCA1, PROKR1, PROM1, PROSER1, PROX1, PRPF31, PRPF38B, PRPF4, PRPF40A,
PRPF40B, PRPF6, PRPH, PRPS2, PRR14, PRR15, PRR16, PRR29, PRR5-ARHGAP8, PRRG4, PRRT2, PRRX1, PRSS12, PRSS23, PRSS35, PRSS8, PRTFDC1, PRTG, PRUNE2, PRXL2A, PRXL2C, PSCA, PSD, PSD2, PSD3,
PSEN2, PSIP1, PSMA1, PSMA5, PSMB3, PSMD11, PSMD13, PSMD6, PSMD9, PSME4, PSMG1, PSMG2, PSTPIP2, PTCH1, PTCH2, PTCHD1, PTEN, PTER, PTF1A, PTGDR, PTGER2, PTGER3, PTGER4, PTGES2, PTGFRN,
PTGIS, PTGR3, PTGS1, PTGS2, PTH2R, PTHLH, PTK7, PTMA, PTMS, PTN, PTPN11, PTPN12, PTPN14, PTPN18, PTPN21, PTPN23, PTPN4, PTPN5, PTPN6, PTPN9, PTPRD, PTPRE, PTPRF, PTPRG, PTPRJ,
PTPRK, PTPRM, PTPRO, PTPRT, PTPRU, PTRH1, PTX3, PUM1, PURA, PURG, PUS10, PUSL1, PVR, PVT1, PXDN, PXK, PXT1, PXYLP1, PYDC1, PYGB, PYGL, PYGM, PYGO2, PYM1, PYROXD2,
PYY, PYY2, QDPR, QKI, QPRT, QSER1, QTMAN, R3HCC1, RAB11A, RAB11FIP2, RAB11FIP5, RAB12, RAB14, RAB23, RAB25, RAB26, RAB27A, RAB27B, RAB2A, RAB30, RAB31, RAB32, RAB39A, RAB39B, RAB3C,
RAB3IP, RAB4A, RAB5A, RAB6A, RAB6B, RABAC1, RABEP1, RABGAP1L, RABGGTA, RABIF, RAD1, RAD18, RAD21L1, RAD23B, RAD50, RAD51, RAD51D, RAD51L3-RFFL, RAD52, RAET1G, RAET1K, RAI1, RAI14, RALA, RALBP1,
RALGAPB, RALY, RALYL, RAMP1, RANBP17, RANGRF, RAP1GAP, RAP1GDS1, RAP2B, RAP2C, RAPGEF3, RAPGEF4, RARB, RARRES1, RASA1, RASA2, RASA3, RASAL2, RASD1, RASD2, RASEF, RASGEF1B, RASGRF1, RASGRF2, RASGRP1,
RASGRP2, RASL10B, RASL11A, RASL11B, RASSF10, RASSF2, RASSF3, RASSF5, RASSF8, RAVER2, RAX, RB1, RB1CC1, RBBP4, RBBP5, RBBP8, RBBP8NL, RBBP9, RBKS, RBL1, RBM12, RBM15, RBM17, RBM20, RBM24,
RBM33, RBM38, RBM39, RBM43, RBM47, RBM5, RBMS1, RBP1, RBPJ, RBPMS, RC3H2, RCAN2, RCAN3, RCAN3AS, RCCD1, RCE1, RCL1, RCOR1, RCOR3, RCSD1, RDH10, RDX, RECK, REEP1, REEP5,
REL, RELL1, RELN, RELT, REPIN1, REPS1, RERE, RESF1, REST, RETREG1, RETREG2, REV1, REV3L, REXO4, RFFL, RFK, RFPL2, RFTN1, RFX4, RFX5, RFX6, RFX7, RFXAP, RGCC, RGL1,
RGMA, RGMB, RGP1, RGS10, RGS17, RGS19, RGS5, RGS6, RGS7, RGS7BP, RGS9, RHBDD3, RHBDL3, RHCG, RHEBL1, RHOB, RHOBTB3, RHOC, RHOF, RHOQ, RHOT1, RHOV, RIC8B, RICTOR, RIF1,
RILP, RILPL1, RIMKLB, RIMS1, RIMS2, RIN3, RING1, RINT1, RIOX2, RIPK2, RIPK4, RIPOR1, RIPOR2, RLF, RMC1, RMDN1, RMDN3, RMND1, RMRP, RMST, RNASEH2B, RND3, RNF103, RNF11, RNF121,
RNF125, RNF135, RNF138, RNF138P1, RNF141, RNF144B, RNF145, RNF150, RNF152, RNF166, RNF170, RNF175, RNF182, RNF187, RNF19A, RNF207, RNF216, RNF217-AS1, RNF220, RNF34, RNF39, RNF4, RNF43, RNMT, RNPC3,
RNPEP, RNU11, RNU12, RNU6ATAC, RO60, ROBO2, ROBO3, ROCK2, ROR1, ROR2, RORA, RORB, RP9, RP9P, RPIA, RPL15, RPL22, RPL26, RPL34, RPL39, RPL39L, RPL7, RPN2, RPP25, RPP40,
RPPH1, RPRM, RPRML, RPS19, RPS19BP1, RPS20, RPS27L, RPS3A, RPS5, RPS6KA1, RPS6KA3, RPS6KA4, RPS6KA6, RPS6KB2, RPS7, RPSA, RPSAP52, RRAGD, RRBP1, RREB1, RRM1, RRM2B, RRP1, RRS1, RSAD1,
RSBN1, RSBN1L, RSF1, RSPH3, RSPH6A, RSPO2, RSPO3, RSRC1, RSRC2, RSRP1, RSU1, RTBDN, RTKN, RTL4, RTL8B, RTN1, RTN4, RTN4RL1, RTN4RL2, RTTN, RUBCN, RUBCNL, RUFY2, RUFY4, RUNDC3B,
RUNX1T1, RUSC1-AS1, RUSC2, RUSF1, RWDD2A, RWDD3, RXYLT1, RYR1, RYR3, S100A10, S100A16, S100A2, S100PBP, S1PR1, S1PR3, S1PR5, SACK1B, SACK1D, SACS, SALL1, SALL2, SAMD10, SAMD11, SAMD13, SAMD14,
SAMD4A, SAMD5, SAMHD1, SANBR, SAP30L, SARAF, SARM1, SARS1, SASH1, SASS6, SAT1, SATB2, SAV1, SAXO2, SBK1, SC5D, SCAF11, SCAF8, SCAMP1, SCAMP4, SCAMP5, SCAP, SCARB2, SCARNA17, SCCPDH,
SCD, SCD5, SCFD2, SCG3, SCLT1, SCLY, SCMH1, SCML2, SCN2B, SCN4B, SCN5A, SCN8A, SCN9A, SCNM1, SCNN1A, SCNN1G, SCO2, SCRN1, SCRN3, SCRT2, SCTR, SCUBE3, SDAD1, SDC1, SDC2,
SDCBP, SDCCAG8, SDK1, SDK2, SEC11A, SEC11C, SEC24B, SEC24B-AS1, SEC24D, SEC31B, SECISBP2, SECISBP2L, SEL1L3, SELENOF, SELENOH, SELENOM, SELENOP, SELENOT, SELENOV, SELENOW, SEMA3C, SEMA3E, SEMA3F, SEMA4A, SEMA5A,
SEMA5B, SEMA6A, SEMA6D, SENP1, SENP6, SENP7, SEPHS1, SEPHS2, SEPTIN10, SEPTIN11, SEPTIN2, SEPTIN7, SERAC1, SERF2, SERGEF, SERPINB1, SERPINB6, SERPINB8, SERPINE1, SERPINE2, SERPING1, SERPINH1, SERPINI1, SERTAD2, SERTAD4,
SERTAD4-AS1, SERTM1, SESN1, SESN2, SESTD1, SET, SETBP1, SETD2, SETD4, SETD7, SETDB2, SEZ6, SEZ6L, SF3A1, SF3A3, SFI1, SFMBT1, SFMBT2, SFRP2, SFRP4, SFSWAP, SFT2D2, SFT2D3, SFTA3, SFXN1,
SFXN2, SFXN3, SFXN4, SFXN5, SGCE, SGIP1, SGK3, SGMS1, SGMS2, SGPP2, SGSM1, SGSM2, SH2B1, SH2B3, SH2D3A, SH2D4A, SH2D5, SH3BGR, SH3BGRL3, SH3BP1, SH3BP4, SH3GL2, SH3GL3, SH3GLB1, SH3PXD2A,
SH3PXD2B, SH3RF1, SH3RF3, SH3TC2, SHANK1, SHB, SHC1, SHC4, SHFL, SHH, SHISA2, SHISA3, SHISA6, SHISA8, SHISA9, SHISAL2B, SHOC2, SHOX, SHOX2, SHQ1, SHROOM1, SIAH1, SIAH2, SIDT1, SIGIRR,
SIGMAR1, SIK2, SIM1, SIPA1L3, SIRT1, SIRT2, SIRT3, SIRT5, SIX1, SIX2, SIX3, SIX4, SIX6, SKAP2, SKIC3, SKIL, SKOR1, SKP2, SLAIN2, SLBP, SLC10A4, SLC10A7, SLC11A2, SLC12A2, SLC12A4,
SLC12A8, SLC12A9, SLC13A5, SLC15A3, SLC16A1, SLC16A11, SLC16A14, SLC16A5, SLC16A6, SLC16A9, SLC18A2, SLC18A3, SLC19A2, SLC1A1, SLC1A2, SLC1A4, SLC1A5, SLC20A1, SLC20A2, SLC22A15, SLC22A17, SLC22A23, SLC22A3, SLC22A4, SLC24A2,
SLC24A4, SLC25A12, SLC25A13, SLC25A15, SLC25A16, SLC25A19, SLC25A20, SLC25A21, SLC25A22, SLC25A23, SLC25A24, SLC25A27, SLC25A28, SLC25A32, SLC25A35, SLC25A36, SLC25A37, SLC25A4, SLC25A40, SLC25A46, SLC25A48, SLC25A51, SLC26A10P, SLC26A2, SLC26A4,
SLC27A2, SLC27A4, SLC27A6, SLC29A2, SLC2A1, SLC2A11, SLC2A4, SLC2A6, SLC30A1, SLC30A2, SLC30A3, SLC30A4, SLC32A1, SLC33A1, SLC33A2, SLC34A2, SLC35A1, SLC35A3, SLC35A5, SLC35B2, SLC35B4, SLC35D1, SLC35D3, SLC35E4, SLC35F1,
SLC35F2, SLC35F4, SLC35G1, SLC35G2, SLC36A1, SLC37A2, SLC38A1, SLC38A2, SLC39A11, SLC39A13, SLC39A14, SLC39A3, SLC39A8, SLC39A9, SLC40A1, SLC43A1, SLC44A1, SLC45A3, SLC49A3, SLC49A4, SLC4A10, SLC4A11, SLC4A1AP, SLC4A2, SLC4A4,
SLC4A8, SLC5A3, SLC5A7, SLC5A8, SLC66A1LP, SLC66A3, SLC6A1, SLC6A11, SLC6A15, SLC6A17, SLC6A2, SLC6A3, SLC6A4, SLC6A5, SLC6A7, SLC6A9, SLC71A1, SLC7A1, SLC7A2, SLC7A5, SLC7A7, SLC8A2, SLC8A3, SLC9A2, SLC9A5,
SLC9B2, SLC9D1, SLCO2A1, SLCO3A1, SLCO4C1, SLCO5A1, SLFN11, SLFN12, SLFN12L, SLIT2, SLIT3, SLITRK1, SLITRK2, SLITRK3, SLITRK4, SLITRK5, SLK, SLX4IP, SLX9, SMAD1, SMAD2, SMAD3, SMAD5, SMAD5-AS1, SMAD6,
SMAD7, SMAP1, SMAP2, SMARCA2, SMC3, SMC4, SMC6, SMCHD1, SMCO4, SMG7, SMG7-AS1, SMIM14, SMIM19, SMIM3, SMIM43, SMIM45, SMO, SMOC1, SMOC2, SMPD1, SMPD2, SMPD3, SMPDL3A, SMYD2, SNAI2,
SNAP29, SNAP91, SNAPC3, SNAPC5, SNAPIN, SNCA, SNCAIP, SNCB, SND1, SNHG11, SNHG12, SNHG28, SNHG29, SNHG7, SNHG8, SNORA16A, SNORA17A, SNORA17B, SNORA24, SNORA26, SNORA44, SNORA50C, SNORA61, SNORA71E, SNORD104,
SNORD2, SNORD49A, SNORD49B, SNORD54, SNORD74, SNORD75, SNORD76, SNORD77, SNPH, SNRPB2, SNTA1, SNTB1, SNTB2, SNTG1, SNTG2, SNUPN, SNURF, SNX1, SNX10, SNX14, SNX16, SNX17, SNX18, SNX24, SNX3,
SNX30, SNX33, SNX4, SNX7, SOAT1, SOBP, SOCS3, SOCS4, SOCS6, SOD3, SON, SORBS1, SORCS1, SORCS2, SORCS3, SOS1, SOWAHA, SOWAHB, SOWAHC, SOWAHD, SOX1, SOX10, SOX11, SOX12, SOX17,
SOX2, SOX21, SOX3, SOX5, SOX7, SOX9, SP3, SP4, SP5, SP8, SP9, SPA17, SPAG1, SPAG17, SPAG4, SPAG6, SPAST, SPATA18, SPCS3, SPDYA, SPECC1, SPEG, SPG7, SPHK1, SPHKAP,
SPIB, SPIN1, SPINT1, SPINT2, SPIRE1, SPMIP4, SPNS1, SPOCK2, SPOCK3, SPON1, SPOPL, SPR, SPRED1, SPRED2, SPRY1, SPRY2, SPRY4, SPRYD7, SPSB1, SPSB2, SPSB4, SPTAN1, SPTBN1, SPTSSA, SPTSSB,
SPX, SQLE, SQOR, SRA1, SRCAP, SRCIN1, SRD5A3, SREBF1, SREBF2, SREK1, SRGAP1, SRP54, SRPX, SRRM2, SRRM3, SRRM4, SRSF1, SRSF10, SRSF2, SRSF6, SRSF7, SRSF9, SRXN1, SS18, SSB,
SSBP1, SSBP2, SSBP3, SSH3, SSNA1, SSPN, SSTR1, SSTR2, ST3GAL1, ST3GAL3, ST3GAL5, ST3GAL6, ST6GAL1, ST6GAL2, ST6GALNAC2, ST6GALNAC5, ST7L, ST8SIA2, ST8SIA3, ST8SIA4, ST8SIA5, ST8SIA6, STAC, STAC2, STAG1,
STAG2, STAM2, STAMBPL1, STAR, STARD4, STAT1, STAT2, STAT3, STAT6, STAU2, STBD1, STC1, STC2, STEAP2, STEAP4, STIM2, STK17B, STK26, STK3, STK32B, STK32C, STK35, STK39, STK4, STK40,
STMN1, STMN2, STMN3, STOML2, STON1, STON1-GTF2A1L, STOX2, STRA6, STRA8, STRADB, STRAP, STRIP2, STRN4, STT3B, STUM, STX11, STX16, STX16-NPEPL1, STX18, STX3, STX6, STX8, STXBP1, STXBP5L, STXBP6,
STYK1, SUCLG1, SUCO, SUFU, SUGCT, SUGT1, SUN1, SUPT20H, SUPT4H1, SUPT7L, SURF6, SUSD1, SUSD4, SUSD5, SUV39H2, SV2B, SV2C, SVEP1, SVIL, SVIP, SVOP, SWT1, SYCP2L, SYDE2, SYK,
SYNCRIP, SYNDIG1, SYNE1, SYNE2, SYNE4, SYNJ1, SYNJ2, SYNM, SYP, SYPL2, SYT1, SYT10, SYT11, SYT15, SYT6, SYT7, SYT8, SYT9, SYTL2, SYTL4, TAB1, TAB2, TAC1, TACR1, TACR3,
TADA3, TAF15, TAF1B, TAF4B, TAF5, TAF6L, TAFA2, TAFA3, TAFA4, TAFA5, TAGLN, TAGLN2, TAGLN3, TAL1, TANC1, TANGO6, TAPBPL, TARBP2, TARS1, TATDN2, TATDN3, TAX1BP3, TBC1D1, TBC1D10B, TBC1D12,
TBC1D13, TBC1D19, TBC1D2, TBC1D23, TBC1D30, TBC1D4, TBC1D5, TBC1D9, TBCA, TBCB, TBCCD1, TBCK, TBKBP1, TBL1X, TBL3, TBPL1, TBR1, TBX1, TBX15, TBX18, TBX2, TBX20, TBX3, TBX4, TBX5,
TBXAS1, TBXT, TCAIM, TCAP, TCEA1, TCEAL1, TCEANC2, TCERG1, TCERG1L, TCF12, TCF21, TCF24, TCF7, TCF7L1, TCHP, TCN2, TDRD3, TDRD7, TDRP, TEAD1, TEAD3, TEAD4, TECPR1, TEDC1, TEFM,
TEN1, TEN1-CDK3, TENM4, TENT4A, TENT5A, TENT5B, TEP1, TERF2IP, TERT, TES, TESC, TESK2, TET1, TET2, TEX10, TEX261, TFAP2A, TFAP2B, TFAP2C, TFAP2D, TFAP2E, TFG, TFPI2, TFPT, TFRC,
TGFA, TGFB1, TGFB1I1, TGFB2, TGFB3, TGFBI, TGFBR1, TGFBR2, TGIF2, TGIF2-RAB5IF, TGS1, THAP1, THAP10, THAP2, THAP7, THAP7-AS1, THAP9, THBD, THBS1, THBS2, THBS3, THEM4, THRB, THSD1, THSD1P1,
THSD7A, THUMPD2, THYN1, TIAM1, TIFA, TIGAR, TIGD1, TIGD2, TIGD4, TIGD7, TIMCC, TIMM21, TIMM29, TIMM44, TIMM9, TIMMDC1, TIMP4, TIPARP, TIPARP-AS1, TIPIN, TIRAP, TJP1, TJP2, TK1, TK2,
TKT, TLCD1, TLCD2, TLCD3B, TLCD4-RWDD3, TLCD5, TLE1, TLE2, TLE3, TLE4, TLL2, TLN1, TLNRD1, TLR2, TLR5, TLX1, TLX1NB, TLX2, TLX3, TM2D1, TM6SF1, TM7SF3, TMA16, TMBIM1, TMBIM4,
TMC7, TMCC2, TMED7, TMED7-TICAM2, TMEFF2, TMEM102, TMEM106B, TMEM106C, TMEM108, TMEM109, TMEM11, TMEM117, TMEM121B, TMEM123, TMEM127, TMEM131, TMEM131L, TMEM132A, TMEM132C, TMEM132D, TMEM132E, TMEM132E-DT, TMEM135, TMEM141, TMEM144,
TMEM145, TMEM14C, TMEM154, TMEM158, TMEM163, TMEM164, TMEM165, TMEM168, TMEM17, TMEM170A, TMEM170B, TMEM171, TMEM178A, TMEM181, TMEM185A, TMEM185B, TMEM187, TMEM192, TMEM196, TMEM198, TMEM198B, TMEM200B, TMEM200C, TMEM214, TMEM215,
TMEM220, TMEM222, TMEM229A, TMEM233, TMEM235, TMEM242, TMEM243, TMEM245, TMEM250, TMEM255A, TMEM256, TMEM256-PLSCR3, TMEM258, TMEM259, TMEM26, TMEM263, TMEM33, TMEM38B, TMEM41A, TMEM42, TMEM43, TMEM45A, TMEM47, TMEM51, TMEM51-AS1,
TMEM52, TMEM59, TMEM59L, TMEM60, TMEM61, TMEM62, TMEM63A, TMEM63C, TMEM64, TMEM68, TMEM69, TMEM87B, TMEM88, TMEM9B, TMOD1, TMOD3, TMPO, TMPPE, TMPRSS2, TMSB10, TMT1B, TMTC1, TMTC2, TMTC3, TMTC4,
TMX2, TMX2-CTNND1, TMX3, TNC, TNFAIP1, TNFRSF10A, TNFRSF10A-DT, TNFRSF10B, TNFRSF10C, TNFRSF10D, TNFRSF11A, TNFRSF11B, TNFRSF12A, TNFRSF13C, TNFRSF21, TNFSF9, TNIK, TNK2, TNKS2, TNNT2, TNRC18, TNS2, TNS3, TOB1, TOB2,
TOE1, TOLLIP, TOM1L1, TOMM20L, TOMM22, TOMM40L, TOMM70, TOR1AIP1, TOR4A, TOX, TOX3, TP53BP1, TP53BP2, TP53I11, TP53I3, TP53INP1, TP53TG1, TP73, TPBG, TPD52, TPGS1, TPGS2, TPK1, TPM1, TPMT,
TPP2, TPR, TPRKB, TPST1, TRA2A, TRABD2A, TRADD, TRAF1, TRAF3IP2-AS1, TRAF6, TRAK2, TRAM1, TRANK1, TRAP1, TRAPPC1, TRAPPC12, TRAPPC2B, TRAPPC3, TRAPPC9, TRDMT1, TRERF1, TREX1, TRH, TRHDE, TRIB1,
TRIB2, TRIL, TRIM11, TRIM13, TRIM14, TRIM2, TRIM36, TRIM37, TRIM44, TRIM45, TRIM46, TRIM47, TRIM56, TRIM59, TRIM67, TRIM71, TRIM72, TRIM8, TRIM9, TRIOBP, TRIP10, TRIP12, TRIP6, TRMT10A, TRMT13,
TRMT1L, TRNAU1AP, TRPA1, TRPC1, TRPC3, TRPC4, TRPC5, TRPC6, TRPM3, TRPM4, TRPM6, TRUB2, TSC22D1, TSC22D2, TSC22D3, TSC22D4, TSEN15, TSEN54, TSHZ1, TSHZ2, TSHZ3, TSKU, TSLIG1, TSLIG3A, TSLIG3C,
TSLP, TSNARE1, TSPAN11, TSPAN12, TSPAN15, TSPAN31, TSPAN33, TSPAN4, TSPAN5, TSPEAR, TSR1, TSSC4, TSSK3, TSTD2, TTC13, TTC14, TTC16, TTC19, TTC21A, TTC21B, TTC27, TTC28-AS1, TTC3, TTC33, TTC9B,
TTF2, TTI2, TTLL1, TTLL11, TTLL12, TTLL6, TTLL7, TTPA, TUBA1A, TUBA1B, TUBA1C, TUBA4A, TUBA4B, TUBB2A, TUBB2B, TUBB3, TUBB4B, TUBB6, TUBGCP3, TUFT1, TUSC3, TUT1, TUT4, TUT7, TWF2,
TWIST1, TWIST2, TXLNA, TXNDC9, TXNRD3, TYMS, TYMSOS, TYSND1, TYW5, U2AF1, UACA, UBA1, UBAP2, UBASH3B, UBC, UBE2D1, UBE2D3, UBE2D4, UBE2E2, UBE2J1, UBE2K, UBE2L6, UBE2N, UBE2O, UBE2Q1,
UBE2Q2P1, UBE2R2, UBE3B, UBE4B, UBFD1, UBL7, UBN1, UBN2, UBOX5, UBQLN1, UBQLN4, UBR4, UBR5, UBTD1, UBTD2, UBTF, UBXN4, UBXN7, UCHL1, UCHL5, UCK2, UCN, UCP1, UFD1, UFSP2,
UGDH, UGP2, UGT8, UHRF2, ULBP1, ULBP2, ULK1, ULK2, ULK3, ULK4, UNC13A, UNC5A, UNC5B, UNC5C, UNC79, UNC80, UNCX, UNK, UPB1, UPK3B, UPP1, UQCC6, UQCRC2, UQCRH, URGCP,
UROD, USF1, USO1, USP1, USP10, USP11, USP12, USP15, USP2, USP22, USP24, USP25, USP27X, USP3, USP30, USP32, USP33, USP36, USP37, USP38, USP44, USP46, USP47, USP53, USP6NL,
USP9X, USPL1, UST, UTP18, UTP3, UTP4, UTS2B, UVSSA, UXS1, UXT, VAMP4, VANGL1, VANGL2, VAPA, VASH1, VASH2, VASP, VAT1L, VAV3, VAX1, VAX2, VCAN, VCF1, VCL, VDAC1,
VDAC2, VEGFA, VEGFC, VEZT, VGF, VGLL2, VGLL3, VGLL4, VIM, VIRMA, VLDLR, VOPP1, VPS11, VPS13A, VPS13B, VPS13C, VPS26A, VPS26B, VPS26C, VPS35L, VPS36, VPS37A, VPS37D, VPS45, VPS4A,
VPS4B, VPS53, VPS9D1, VRK2, VRTN, VSIG10, VSIG2, VSNL1, VSTM2A, VSTM2B, VSX1, VSX2, VTI1A, VTI1B, VTN, VWA1, VWC2, VWDE, WAPL, WARS2, WASF2, WASF3, WASL, WBP4, WDFY1,
WDFY2, WDFY3, WDFY3-AS2, WDHD1, WDR11, WDR17, WDR20, WDR31, WDR35, WDR36, WDR47, WDR48, WDR55, WDR6, WDR7, WDR73, WDR74, WDR81, WDR86, WDR87, WEE1, WFDC2, WHAMM, WIF1, WIPF1,
WIPF3, WLS, WNK2, WNK4, WNT1, WNT10A, WNT10B, WNT11, WNT2, WNT3, WNT3A, WNT5A, WNT6, WNT7A, WNT7B, WNT9A, WRAP73, WRN, WSB2, WSCD2, WT1, WT1-AS, WTAP, WTIP, WWC2,
WWC2-AS2, WWOX, WWP2, WWTR1-AS1, XKR4, XKR5, XKR6, XPA, XPO1, XPR1, XRN2, XXYLT1, XYLB, YAF2, YAP1, YARS1, YBEY, YBX2, YBX3, YDJC, YEATS2, YIPF2, YPEL2, YPEL4, YTHDF2,
YTHDF3, YWHAB, YWHAZ, YY1AP1, ZAR1, ZBED10P, ZBED3, ZBED5, ZBTB1, ZBTB10, ZBTB14, ZBTB17, ZBTB20, ZBTB21, ZBTB24, ZBTB25, ZBTB34, ZBTB37, ZBTB40, ZBTB41, ZBTB42, ZBTB47, ZBTB5, ZBTB7B, ZBTB7C,
ZC3H12C, ZC3H4, ZC3H6, ZC3HAV1, ZCCHC2, ZCCHC24, ZCCHC3, ZCCHC4, ZCCHC8, ZDBF2, ZDHHC12, ZDHHC14, ZDHHC2, ZDHHC21, ZDHHC22, ZDHHC23, ZDHHC24, ZDHHC6, ZDHHC8BP, ZDHHC9, ZEB1, ZEB1-AS1, ZEB2, ZEB2-AS1, ZFAND3,
ZFAND4, ZFAT, ZFC3H1, ZFHX2, ZFHX3, ZFHX4, ZFP1, ZFP14, ZFP30, ZFP36L1, ZFP64, ZFP91, ZFP91-CNTF, ZFPM1, ZFPM2, ZFR, ZFTA, ZFTRAF1, ZFYVE16, ZFYVE28, ZFYVE9, ZGPAT, ZGRF1, ZHX1, ZHX1-C8orf76,
ZHX2, ZIC1, ZIC2, ZIC3, ZIC4, ZIC5, ZKSCAN2, ZKSCAN5, ZKSCAN8, ZMAT3, ZMIZ1, ZMYM3, ZNF100, ZNF101, ZNF136, ZNF138, ZNF142, ZNF160, ZNF174, ZNF18, ZNF180, ZNF224, ZNF234, ZNF236, ZNF276,
ZNF277, ZNF281, ZNF282, ZNF284, ZNF287, ZNF292, ZNF3, ZNF302, ZNF32, ZNF326, ZNF335, ZNF33B, ZNF341, ZNF362, ZNF365, ZNF367, ZNF382, ZNF384, ZNF385A, ZNF385B, ZNF385D, ZNF396, ZNF398, ZNF410, ZNF425,
ZNF428, ZNF430, ZNF436, ZNF436-AS1, ZNF446, ZNF462, ZNF467, ZNF483, ZNF488, ZNF496, ZNF503, ZNF503-AS2, ZNF521, ZNF524, ZNF526, ZNF527, ZNF529, ZNF547, ZNF568, ZNF571, ZNF593, ZNF613, ZNF616, ZNF620, ZNF623,
ZNF639, ZNF641, ZNF644, ZNF646, ZNF664, ZNF664-RFLNA, ZNF668, ZNF670, ZNF670-ZNF695, ZNF687, ZNF69, ZNF696, ZNF697, ZNF703, ZNF709, ZNF710, ZNF740, ZNF746, ZNF747, ZNF75A, ZNF76, ZNF763, ZNF764, ZNF770, ZNF774,
ZNF775, ZNF778, ZNF780A, ZNF781, ZNF783, ZNF786, ZNF787, ZNF792, ZNF800, ZNF804B, ZNF815P, ZNF821, ZNF827, ZNF829, ZNF836, ZNF843, ZNF846, ZNF860, ZNF862, ZNF878, ZNHIT2, ZNHIT6, ZNRF1, ZNRF2, ZRANB2-AS1,
ZSCAN32, ZSWIM5, ZSWIM6, ZSWIM7, ZW10, ZYX
